GO term: supercoiled DNA binding
Species: Rattus norvegicus
Database: Gene Ontology annotations
Description: Binding to supercoiled DNA. For example, during replication and transcription, template DNA is negatively supercoiled in the receding downstream DNA and positively supercoiled in the approaching downstream DNA.
Identifier: GO:0097100
Parent terms: is a double-stranded DNA binding
Aspect: molecular function
Evidence codes: IDA direct assay; IEA electronic annotation; ISO sequence orthology; ISS sequence or structural similarity

Genes annotated directly (8):
- Hmgb2 (high mobility group box 2): enables, ISS; ISO
- Hmgb2l1 (high mobility group box 2-like 1): enables, ISS; ISO
- Hmgb2l2 (high mobility group box 2 like 2): enables, ISO
- Psip1 (PC4 and SRSF1 interacting protein 1): enables, IDA PMID:21345933
- Rps3 (ribosomal protein S3): enables, ISO
- Rps3l1 (ribosomal protein S3 like 1): enables, IEA
- Top1 (DNA topoisomerase I): enables, IEA; ISO
- Top2a (DNA topoisomerase II alpha): enables, IDA PMID:26527691

Genes annotated directly: enables, ISS (4):
Hmgb1, Hmgb1l2, LOC134483981, LOC134485624

Shown not to apply (1):
- Abl1 (ABL proto-oncogene 1, non-receptor tyrosine kinase): enables, ISO
